Organism: Homo sapiens
Source: Harmonizome dataset TISSUES Text-mining Tissue Protein Expression Evidence Scores
Set type: tissue
Association: protein-tissue associations from automated text-mining of biomedical literature
Measurement: association by text-mining

Genes (424):
TRH, PRL, POMC, TRHR, CRH, CPE, PAM, SST, PCSK1, FURIN, PCSK2, VIP, NR3C1, ADCY2, GNRHR, SCG5, TSHB, GNRH1, SSTR2, SCG2, CPD, PCSK6, GHRH, ADCYAP1, SSTR5,
S100G, CHGB, PCSK1N, CALM3, CALM2, CALM1, INS, THRA, SSTR1, SCG3, DRD2, FOS, CREB1, ESR1, THOP1, CRHR1, TGOLN2, NSMF, CHGA, GNAZ, MMEL1, RAB3A, CCKBR, RESP18, POU1F1,
GNA15, GNA11, VAMP4, IGF1, THRSP, TRMT1, SSTR4, SMR3A, PENK, NPS, GHRHR, GH1, RCN3, DUSP1, CREM, NGF, NUCB1, KCNA5, SUCLG2, NR5A1, JUN, GRP, RXRB, ARF1, RAB3B,
NUP35, CARTPT, GRAP, RNASEH2A, GH2, BMP4, NPPC, CCK, PREB, EMC3, REN, CLCF1, TRHDE, CGB7, GRK2, THRB, ESRP1, PECR, CGB5, KCNA4, RAB18, CGB3, UHMK1, PLCB1, CGB8,
CHRNA4, RPRM, PAM16, RWDD3, VAMP2, RAB3D, NPPA, SSTR3, PGPEP1, KCNMA1, PCSK7, GNAS, MC5R, CDKN3, SNIP1, KCNJ12, DRD3, RAP2B, PRH2, SOCS3, RTP2, PROP1, CNR1, RGS19, PSMC2,
HTN3, ARRB2, PLA2G1B, ACTB, GTF2B, BPIFA2, VWF, ACTG1, TRPC6, PRLH, FST, PDYN, GGH, SYT1, CPA6, STYX, PITX1, VDR, LHB, PANX2, CST8, CBX4, CDIPT, GOLGA2, PCSK4,
SMAD4, SYT4, GCG, FSHB, STX6, PTPRN, NNAT, ACVR2A, OPRM1, FGF2, UCN, RIC3, IL1A, RAB1B, TGFB1, CASR, SAR1A, AIP, ARF3, DNAH8, NME1-NME2, ELK1, CCKAR, ATIC, RBM23,
LMAN2, SUPT5H, RIN3, STAT3, CPB1, PEX5, RAB8B, ECRG4, PSMA3, PSENEN, GOSR2, COX17, NEUROD1, TF, PTPN3, CGA, PACS1, CALCA, PIP5KL1, GAST, SPSB1, BBS2, ADRA2A, CPA5, CRHBP,
RTN1, H2BC26, H2BC18, H2BC9, H2BC5, POU6F1, NPY, H2BC1, RASD1, PTK7, PIP5K1A, SDCBP, CNTFR, GSN, CREBBP, NME2, H2BC4, AP1M1, H2BC7, GLB1, PREP, BDNF, SYCN, DIO2, PGR,
ALB, GADD45G, NOG, SNAP23, ATP6V0A1, PITX2, RNPEP, GRHL1, PIP5K1B, MAPK8IP1, LMO3, ECE1, IRF6, MIXL1, PIP5K1C, CRYM, GPHA2, UCN2, ANXA1, PAK3, BMPR1A, PTH, ERG, PRLHR, GHSR,
HCN3, IL1B, AVP, ATF6, STAT1, AKT1, BARHL1, KAT5, STC1, CACNA1G, GHRL, RGS12, YKT6, RXRA, NRDC, AHR, CERS4, EIF5, PSME1, HESX1, KCNJ5, GNAI3, CISH, TSPYL2, WIF1,
CSN1S1, RFC2, CXCL12, NACA3P, SYT3, CPZ, P4HB, CANX, EIF2AK3, DMBT1, SYTL4, VAPA, VGF, NTF3, GNAQ, KEL, ARG2, KLK1, OSM, LEP, UCHL1, DGKZ, YBX3, RGS3, VIPR2,
NLRP2, NFYA, RGS1, TRPC3, ACVR1B, CAPN10, PTK2B, FOLR1, ATF4, PMCH, HLTF, NCOA1, CHRNE, KCNJ9, CALU, ASCL1, HSD11B1, USP5, VIT, MECOM, MAPK8, NR0B1, HLA-G, KLF10, NOTCH3,
RAP1GAP, LINS1, MC3R, GLG1, HSD11B2, ATF1, HMGN2, ESR2, MSTN, CCND3, SLC30A5, GNRHR2, HTR1A, CALB1, NOTCH4, PLCB4, RXRG, PCSK5, ANXA11, DUSP4, PSMC6, PTTG1, CORT, RGS4, HSPG2,
SELP, GOLPH3, SNED1, ATP2B3, RFC5, OXTR, HRH3, MIF, PPIB, ERP29, PANX3, ACAP3, AEBP1, NACA, SEMG1, LIFR, RFC3, CCNT1, GP2, FOXM1, BORA, PANX1, DARS1, RFC4, SMAD3,
PDE1C, RAB27B, TXNRD2, LMO1, CUL4A, LIMK2, SRPRA, SMAD7, CDC5L, KCNA1, NMBR, MAP3K8, TPH2, RGS7, CD164, NAV1, EFEMP1, RENBP, SERPINE2, GIPR, TGFBR2, CRHR2, SRSF1, RARS1, NUPR1,
EGR1, NLN, ST8SIA4, IAPP, ESPL1, MME, SCGN, RCC1, NPAT, MAP2, KCNJ3, CD79B, NT5C1A, NR4A1, RAPGEF4, TMEM245, NR1D1, MBOAT4, TH, POLK, DNMT1, RNASE2, SMAD2, H1-5

Gene set: pituitary gland cell line
